Gene list: Carcinoma, Acinar Cell
Species: Homo sapiens
Database: Harmonizome dataset HuGE Navigator Gene-Phenotype Associations
Set type: phenotype
Association: gene-phenotype associations by automated GWAS curation
Measurement: genetic association by text-mining

Genes (16):
JAK1, BRCA2, RB1, RNF43, ARID1A, PRKAR1A, BRAF, PALB2, EGFR, KMT2C, SMAD4, GNAS, MEN1, ATM, TP53, BAP1
